Organism: Homo sapiens
Source: Harmonizome dataset Pathway Commons Protein-Protein Interactions
Set type: interacting protein
Association: protein-protein associations from low-throughput or high-throughput protein-protein interaction data
Measurement: association by data aggregation

Genes (1551):
ACO2, ATP1A1, AARS1, UBB, TIMM13, FERMT2, SRP19, TRPV4, CCT6A, CYLD, CBL, RO60, IQGAP2, RPL32, ACLY, CEP290, DECR1, EWSR1, H1-0, HNRNPAB, MED14, PSPC1, COQ8A, MAT2A, CHCHD2,
CDC20, SSR4, KIF5B, PI4KA, PGM3, HOXC9, TMX1, VAPA, OXCT1, RRBP1, HMGB1, LSM14A, RPL5, TSG101, UBE2D3, EIF4EBP3, MBD3, ALG1, DFFA, HECTD1, FUS, ACADM, AGK, SPATA24, TOPBP1,
H2AC21, RFC3, SUMO3, SFPQ, ATP6AP2, VPS4A, MAP1B, RPL7, PCBP1, RPS4Y1, PRPF6, RPL3, DCPH1, ARPC5L, RPL28, PABPC4, ENO1, SSR3, NAA10, WDR6, RELA, IGF2BP2, SPATA7, NIF3L1, CTPS1,
CMAS, KCNAB1, TFCP2, HACD3, IKBKG, MAX, NME1, SNCA, HSPA5, EIF3B, PSMB5, EXOC1, GTF3C3, UCHL1, BCL7C, MYLK2, GIGYF2, CDK7, CAPZA2, AP2A1, LUC7L, ZRANB2, CAB39, COX5B, DHRS7,
DNAJB6, RPS18, YWHAQ, MCM7, FKBP8, CAMK2D, PFDN1, YME1L1, AP3D1, WASF1, CALM1, TICAM2, RHBDD2, MYL12A, MCM2, IGF2BP3, CDKN2A, MVB12A, RPS10, XRCC5, NASP, YWHAH, SEC22B, GIPC1, RPL26,
TKT, KRT31, SMARCA5, HOXA9, HDAC5, SF3B3, ZNF768, BCAS2, CTBP2, IQCB1, MAPRE1, RICTOR, NONO, TIA1, ARRB2, RPS6, SNX3, ANXA2, PTGES3, HBD, PSMA1, PCK2, NUP160, DNAJB12, RAP2C,
SET, SARNP, MRPS28, RPL10, ARHGAP21, JAK1, GOT1, HDAC6, TP53, MORF4L2, MAP2, NMD3, SLC5A3, AJUBA, SNRNP70, P4HB, IGF2R, VPS35, EIF4B, VPS52, DDB1, TUBB8, SYN2, EIF3E, TUBB3,
EZR, DSP, SPAG17, MZT2B, TFG, MASP1, TTC1, TAB1, RPS19, PUS1, CAMSAP3, CTTN, ADAR, NACA, ASH2L, USP24, AGO1, CDIPT, GPC4, PIK3R3, UBASH3B, ACTN4, HTATSF1, IDH1, H2AJ,
CYB5R4, HNRNPR, H1-1, HAX1, MYO1C, ABCF1, SIAH1, POTEE, PTK2B, XPO5, RPS23, AHNAK, TIMMDC1, DHX9, CALU, EIF3K, AGPS, PTGS2, SF3B5, SPINDOC, FABP5, KRT6A, PRKAR1A, NFATC1, NTPCR,
MLF2, SAG, VDAC1, POGZ, MRPL17, ATP5MF, ANO5, SPG7, TAOK2, CDK13, PKLR, OAT, PPID, FAF1, CNDP2, WDR77, YWHAZ, EIF3I, PPP3R1, NFATC2, FLYWCH1, IFNE, PTCD3, PDCD7, NUMA1,
EIF3CL, TSGA10, DDAH1, STT3A, FAF2, SDHA, HSPA4L, MARK2, NQO2, ZNF516, CTSD, PYCR1, SF3B1, DGKE, FOXK1, PRXL2A, PCP4, SLC25A4, FLYWCH2, EFTUD2, KRT77, SMARCA4, TUBG2, RPS7, GLMN,
NME2, CAD, H3C2, COPRS, H2AC20, HNRNPC, AGO3, ABAT, GDI2, MAT2B, PAFAH1B1, TMED2, TRIM29, MAPKAP1, RAF1, MYO1D, SFXN1, SEC61B, DDX17, KYNU, ALDOC, HSP90AA1, RPL26L1, HSPA6, IRF3,
CDC23, OFD1, CNOT1, CCDC117, H2BC12, HIRIP3, BIN1, FLNC, FARSA, SCYL2, SERPINE1, PSMD2, MSANTD4, NUP98, ARF1, RAB23, PRDX4, RPL11, CTBP1, DAZAP1, PRDX1, IPO5, RBBP4, MAP7D2, KRT10,
RPL7A, ATXN2L, RAC1, TIMM17A, C8orf33, PFKFB3, GTF3C5, TUBB2A, MYH14, UBR4, MRPS27, NOP56, POTEI, ISYNA1, RUVBL1, CNOT12, ARL8B, MVB12B, OTUD4, SUMO1, SEC24C, CKMT1A, HMMR, THBS1, HSP90B1,
CPOX, DDX39B, EDC4, PEX1, ACTG2, RAB8B, PRKN, PPP2R5A, H1-6, RPS25, TRIM21, JUP, OSGEP, RER1, DIAPH1, HSPH1, FASTKD4, HIGD1A, COPG1, IPO8, ABL1, RAB11FIP5, BET1, NBPF8, MRPL16,
ARAF, DAP3, SDC3, PFKP, SRP9, PHGDH, USP11, PPP6C, KRT14, UBE2O, MAPK6, P4HA1, SEC24B, POTEKP, IGHA1, XPO1, PPP2R5E, PFN1, HSD17B12, ATP6V1G2, WDR26, USP7, H2AC12, NDUFA8, MCM6,
TUBGCP3, MDK, ERH, CCDC59, PSMC2, PSMA7, POLR1F, ATAD3A, BAG3, DES, FBXO2, RTRAF, S100A2, AGO4, PCNA, PGRMC1, DHX15, RNH1, NUCLEOLIN, RAD52, VCP, SYNE1, S100A11, TMED7, SOCS6,
CDC42, ACTG1, H3-4, ANP32B, PSMA2, FXR2, SLC16A1, RAB7A, NME4, RPS28, TNRC6A, RALY, CD81, SLC25A33, KIFBP, SLFN5, ACTA2, TSR1, EIF2B1, NOLC1, MCCC2, MAP2K2, EIF2B3, LSM2, DARS1,
NCLN, SLC25A3, SSR1, NUDT3, NKTR, NUDC, PFKL, KIF11, NUP188, MTOR, UBE2V1, B4GALT1, PKP2, SLC25A21, ESR1, LGALS2, EGLN1, MTA1, PSMA5, PKM, RPL15, DHX30, FOXK2, RPS5, CSNK2A1,
H2AC4, MCMBP, PGM2, ANXA1, GLUD1, PCBP2, PAN2, KDELR2, YES1, ACOT8, OPA1, SLC25A12, G3BP2, ANXA6, CLPX, CTNNB1, NOP10, RPL19, MAP3K3, LEO1, HADHA, CCDC85C, POLR1A, SPRR1A, RACK1,
DDX21, RPL35A, WRNIP1, HNRNPA3, SMC1A, SHC2, MAPT, HIKESHI, H4C6, UPF2, TIMM50, PPP1CC, NOMO2, KPNB1, SYK, PSIP1, CDK11A, DCTN1, ATP6AP1, AKAP9, KLF16, HEMGN, RPS3, MTHFD2, DNMBP,
YWHAB, NFKBIA, MRPS35, RPL13A, RPS27L, H2BC26, DNAJB11, PABPC1, MLST8, IMPDH2, WWP2, CDK6, TF, EEF1A1, RPS14, CKB, PYGB, INPP4B, CAPN1, SNRNP35, ANGPT2, MMP14, RPL34, POTEJ, MSR1,
TBL1XR1, RPN1, GNAI2, RPL21, ESYT1, RPS24, ACTR1B, HSPE1, GNB2, GABRB1, ATP5F1B, AP1G1, TNK2, IKBKB, PRPF8, SPIN3, CALB1, CDK3, TPM1, PEX10, HEBP2, PPP1CB, CAMK2G, ATAD1, SEC16A,
PTPN11, PEBP1, SPTLC1, GSTP1, TSLIG3B, CNTNAP2, DDX1, SH3BGRL2, VPS54, TOMM34, GBF1, H2BC5, UBA52, VPS53, BYSL, USP26, TOMM22, FAM27E3, SMURF1, PRMT1, CALML5, CASP8, BTG1, CSNK2A2, HOXC8,
ATP1A3, CDK4, SHMT2, RPL23, CKM, FBXO3, ALB, HNRNPH2, UBC, EEF2, EIF3D, DKC1, ASF1A, PDRG1, H2AC14, TIMM44, AKAP8L, CCT8, MME, FNTA, RPS19BP1, MARS1, ACAD11, HNRNPL, PFDN2,
MAD2L1, YBX3, NYNRIN, MOB1A, PPP6R3, RPL22, ATP2A2, STAU1, WDR48, DGKZ, MYH1, ETFA, MYL1, TUBGCP4, RPL18A, RAB1B, TUBB4B, MCM4, GNPAT, SKIC3, DYNLL2, CBLB, CFL1, PHB2, TUBA1B,
ELOC, FLNB, BAG5, RARS1, CDC37L1, ATXN10, SVOPL, SKP1, GSTM1, ATP5F1C, SRRM2, GRPEL1, POLR2C, COPA, TRIP13, FKBP5, PEX13, NDUFB4, RPS9, GPRASP2, ACTN1, PPP5C, ARRB1, CRK, TUBG1,
MED30, PPM1A, ARCN1, MYH10, LOX, CDC73, SLC1A5, BCAR3, CTSB, DNAJA2, FARSB, ARNT, GAPDH, PRKDC, HSPD1, ANP32A, ATP5PO, GPHN, RAN, ALYREF, UBXN1, RCN2, EIF5A, LYPLAL1, UBE2S,
H2AC7, PSMC6, EIF3L, ACTA1, GNAI1, H2BC13, ARHGEF2, EIF3F, LAS1L, TEDC1, LAGE3, TCP11L1, PPIA, DYNC2H1, GARS1, TXN, IER3IP1, CCT4, POU5F1, PTS, MED8, SHC1, UBE2L3, CCT2, MAGED1,
KRT36, RPL29, PCCB, UBE2K, DRC4, ATAD3B, HSPA2, MORF4L1, MYH9, DDX3X, HNRNPDL, H2BC12L, POLR2H, ILK, RPS3A, PGD, RPL23A, OXSR1, THOC2, H1-3, LENG1, S100A7, NUP205, FYCO1, ECPAS,
RPL10A, NEFM, PDIA4, PEX2, TIMM23, EIF2B2, ZAP70, RPS12, PTBP1, HNRNPU, VMA21, RPL13, HNRNPM, CSNK2B, CSTA, RPS17, H1-4, PPP2R5C, TRAP1, CCT3, ALDH3A2, HDAC3, AP1G2, DCD, YWHAG,
RAB14, GTF2I, EIF3H, ANAPC10, TUBGCP2, SLC25A13, EIF4G3, GANAB, TTC4, DHX36, POLR2A, S100A8, LDHAL6A, PEA15, SCPEP1, DLG5, MAD1L1, MOV10, CD4, H2AC13, HYOU1, H3-5, TTI1, HSPA8, SLC25A19,
HNRNPA1, POLR2B, SNRPF, PSMB6, CLIC1, ATXN3, SLC2A1, CHD4, EMD, PPM1B, STAT1, AKAP1, KRT18, ILF3, HDAC2, PYGL, GPS1, GTF3C6, SDF2L1, H2BC11, KRT5, UMPS, CDK1, CHAF1B, ST13,
WDR41, CBX3, BCLAF1, EPHA3, RPL8, PGAM5, IQGAP1, PCID2, NELL1, HNRNPUL2, LZTR1, HSPB1, RPL36A, ITCH, RALGAPB, KPNA2, DPM1, CPLX1, CYB5R3, GTSE1, IGKC, LDHA, MCCC1, DSG1, EGFR,
GRB10, TPI1, LIMA1, MOG, SUMO2, UBE3B, AKAP11, DUSP23, RTCB, PSMB2, NR3C1, FAR1, CUL2, TRAF6, PPP2R2D, GCN1, SDF4, TNPO1, NUDCD3, POLR1B, PRMT5, ALDOA, FKBP4, TRIP11, NPEPPS,
SMAP1, LCK, NPM1, EIF3C, ESYT2, TUBB6, MSH2, H2BC18, TUBA3E, CSNK1A1L, H3C15, MGME1, LRRC47, EHMT2, PEX19, HSPA4, ABCD3, KRT1, ACSL5, SLC39A7, PSMB3, ANKMY2, H2BC14, SERPINH1, COL1A1,
SMG1, HOXB9, CKAP5, MCM3, GCDH, RPS10P5, ATP6V1B2, AP3B1, SAMHD1, PCCA, UGDH, JUN, SLC25A5, GOLGA2, SGPL1, CEP250, STXBP1, DBT, EIF3A, DARS2, GDI1, INO80, RBBP7, CPSF6, COPE,
MTHFD1L, COA5, SRI, BSG, RPS20, AIP, GPI, RPS26, HNRNPUL1, NUDT21, LRPPRC, TMPO, PIK3CA, PSMD3, UBR5, TECR, POLD1, GTF3C4, CYFIP2, STUB1, TUBA4B, RPL18, CLIP1, RADX, KHDRBS1,
NKAP, DHX29, PTBP3, DDOST, ACACA, PSMA4, CCT5, SNRPA, RPL27A, SNAP29, HTT, CANX, PSMC1, FASN, H3-3A, HSPA9, NUP93, EIF4A2, RALGAPA1, MAN1B1, USP34, PABPN1, MTA2, DDX5, H2BC9,
KRT8, HSP90AB1, ACTC1, EIF2B5, H2BC21, LRRK2, MYO9A, RPL30, GLA, TK1, PRPF31, CPNE1, HNRNPA0, KHSRP, MYL6B, LARS1, ASNS, OCRL, SEC23A, DNM2, SOX2, RPS16, THOC1, HNRNPH3, PDCD6IP,
RBM10, LTA, VDAC3, CKAP4, TMED9, QDPR, TUFM, P4HA2, CLPP, RCN1, RAB3C, H2BC17, SQSTM1, IRS4, SERPINA12, PRDX6, RPS8, TUBB, PIK3R2, RPL14, IGF2BP1, STAT3, GZMB, PRDX3, GRB2,
PTK2, CDK5, AP2M1, COX6C, SPART, EIF3M, SNRNP200, H1-10, RIN2, AMBRA1, ECH1, RPL4, RPL36AL, CLTB, SUN2, RBMX, VPS37B, SUCLA2, SEC31A, SPTBN1, GNL3L, COPG2, ENDOG, GSN, IGSF8,
MAZ, RABAC1, DTD1, VAPB, NUP107, CCT7, PHLDB2, PCMT1, RPL37A, MDH2, GTF3C1, TRIM28, AURKA, SRSF6, FH, HK1, MMS19, POLR2E, SLC25A1, EPHB4, RPAP3, PPP1CA, ENO3, NUP155, SMURF2,
TUBB2B, HUWE1, PPP2R1A, TCP1, TUBA4A, RPL27, SPIN1, WDR1, RPL38, CNP, ESS2, MDH1, KEL, SLC25A6, AP2B1, PDCD2, SART3, C10orf90, ILF2, TOR1AIP1, SMC3, PLK1, RPRD1A, AARSD1, SMARCB1,
SLC7A5, RPS13, RPLP2, RUVBL2, ATP5F1A, GEMIN2, PDE4DIP, DAGLB, SEC61A1, TNKS, ATIC, PNPLA2, ITGA11, ZMAT5, VPS28, ERBB2, DIS3, PRKAA1, CS, MARCKS, MYCBP, POLDIP2, CAPZA1, FAU, EPRS1,
H2AC19, HTR7, DDX6, USP32, DPYSL2, MCM5, ARHGAP1, SLC25A11, TMED10, SNRPB, SPRR1B, KDM1A, YBEY, PPP2R5D, UPF1, C1orf35, DNM1, RPS27, MARK4, ZNFX1, PSMC5, NCK1, DHRS4, PHB1, TCEAL1,
NCOR1, ADRM1, ERC2, H1-2, CDK11B, DNAJB1, CDK9, FKBP1A, PIK3CB, MAMDC2, FSCN1, HNRNPK, TRAFD1, NFKB2, RPS11, GUK1, CLPB, CLTC, SUGT1, STARD13, MMRN1, RPL6, MRPL12, PPIL1, IGHG1,
OTUB1, GSK3B, MYO10, INA, PLA2G7, DHX57, ANXA7, MRPL39, TMED1, LEMD2, APEX1, DPM3, ELAVL1, MRGBP, MYO1B, HEATR1, YKT6, KRT19, KHNYN, TMEM109, GEMIN4, ABCE1, YIPF1, CEP55, RPL12,
CDYL, BEND4, PKN1, PLCB3, HRNR, MRPS23, RPL36, PSMD1, HDHD5, H2AC25, SUPT16H, CDCP1, PEX16, CTNNA1, KRT33B, IARS1, NAT1, ROCK2, CDK2, RPSA, KIF2A, DDX4, G6PD, RAC3, ACTB,
CAPNS1, VDAC2, SUPT4H1, IPO7, EEF1A1P5, BACH1, RALGAPA2, RPL24, CDC37, HTRA2, NUP133, SCO2, OCIAD2, CBX5, FMR1, COXFA4, HSPA1B, CLTCL1, WBP4, CYFIP1, H2AC6, SUPT6H, RAE1, KMT5C, RBFOX2,
SIN3A, PEX3, MICOS13, FAM151B, MOGS, UBE3C, ACTBL2, DNAJA4, PIP, BAG4, H2BC15, SMC4, RPS15A, RAB10, RAB1A, H2BC7, OSBPL8, ARL3, RPS2, TRIM11, ASPH, QPCTL, PINK1, SSBP1, PELO,
NUP50, PLS3, TUBB1, RPL31, PGGT1B, RPLP0, STIP1, PRPS1, COPB1, HNRNPH1, MYBBP1A, RPL35, SARS1, SLC25A10, BOLA2, RBM14, ALDH8A1, MYC, RIF1, TAGLN2, SNRPE, WASF2, NAP1L1, EFNB1, HNRNPA2B1,
C1QBP, FBXO6, MSX1, TTR, CAND1, FLNA, NDEL1, SLC25A22, LRRC40, ZNF24, DDA1, VCL, NISCH, SOCS7, TUBA1C, SEPTIN9, PEX14, SNRPD1, CRISPLD2, MYL6, AHSA1, XPOT, KRT85, YWHAE, RPS4X,
SMAD6, CLTA, VPS45, PIK3R1, MACC1, BZW1, LBR, DDX28, RNF41, CDC42EP1, IMMT, AURKB, VAT1, TMEM33, KCTD9, TMOD3, PSMA6, PSMD6, GFAP, HSD17B4, PRC1, PACRG, SQOR, VAMP2, CLASP1,
CLN6, MSH5, MLLT11, PRPF19, EIF4A1, AHCY, SKA3, SKIC8, KEAP1, DYNC1H1, MKI67, SRSF4, FBL, CHAF1A, EEF1B2, HBA2, USP50, PRR5, ITGB1, FIP1L1, RPLP1, ARHGEF6, FANCI, VIM, TSLIG3A,
BAG2, AGO2, RPL17, ARF4, DNAJC9, SENP3, CLNS1A, PRDX2, TUBA8, EXOC4, GATAD2A, PSMB7, CHUK, SPTAN1, PXN, DAG1, DNM1L, SF3B2, HNRNPF, NHERF1, LDHB, EEF1G, FLG2, DYNLT1, AIFM1,
PCP4L1, PPP1R12A, PALM2AKAP2, UBE4B, MAG, MAP4K4, PDCD6, LETM1, RPL13AP3, ERRFI1, SRPRB, HNRNPD, PRKAR2A, DDX3Y, DHRS2, EIF2AK4, IFIH1, VHL, RCBTB1, OBSL1, TOMM70, TNRC6C, PRKRA, PGK1, TUBB4A,
WDR5, STK38, GEMIN7, SRSF5, ARPC4, IDH2, PGAM1, CSE1L, TARDBP, TCOF1, DBN1, EIPR1, GALK1, MRPS22, IQGAP3, HADHB, USP6, MAIP1, MAP3K1, RNPC3, SSB, PSMB1, HDAC1, CALCOCO2, LTN1,
PRKCSH, ARL1, SLC3A2, DNAJA1, NSDHL, RAB35, ACTR1A, HEY1, HSPBP1, AMT, SYNCRIP, MTR, TUBAL3, STAT2, USP54, TERF2, EEF1A2, ARR3, SACK1D, CDKN1A, WIZ, YBX1, USP9X, TUBA3C, BCAR1,
PDIA3, ANKAR, MATR3, NFKBIB, PSMD5, TAF15, CHORDC1, TNRC6B, GRM7, SNRPD2, HAUS1, WWP1, UBL4A, TLN1, ACAD9, PEX5, TNPO2, BPNT1, SSRP1, CUL3, HELLS, SMN2, RPN2, FIS1, SUSD1,
CACYBP, PABPC3, MTHFD1, DYNLL1, TWF2, TRIM25, GGCT, LRRC59, KRT17, CEPT1, PSMA3, TRIM33, TMOD4, EIF2B4, CTNND1, POTEF, XRCC6, VAV1, THRAP3, CELF2, LGALS3BP, VPS51, MAGED2, DHX16, SERBP1,
ACAA1, PPP2CA, ATP5ME, CXCR1, DNAJA3, CAPZB, CAV1, RANGAP1, RBM39, ERP44, PSMD12, LPCAT2, DYNC1I1, H2BC3, ATP5MK, MFAP4, HSPA1L, FHL2, AFG3L2, NEFH, EIF2S3, EPHA2, SFN, TARS2, MAPK1,
DCAF1

Gene set: TUBA1A
tubulin, alpha 1a. Microtubules of the eukaryotic cytoskeleton perform essential and diverse functions and are composed of a heterodimer of alpha and beta tubulins. The genes encoding these microtubule constituents belong to the tubulin superfamily, which is composed of six distinct families. Genes from the alpha, beta and gamma tubulin families are found in all eukaryotes. The alpha and beta tubulins represent the major components of microtubules, while gamma tubulin plays a critical role in the nucleation of microtubule assembly. There are multiple alpha and beta tubulin genes, which are highly conserved among species. This gene encodes alpha tubulin and is highly similar to the mouse and rat Tuba1 genes. Northern blotting studies have shown that the gene expression is predominantly found in morphologically differentiated neurologic cells. This gene is one of three alpha-tubulin genes in a cluster on chromosome 12q. Mutations in this gene cause lissencephaly type 3 (LIS3) - a neurological condition characterized by microcephaly, mental retardation, and early-onset epilepsy and caused by defective neuronal migration. Alternative splicing results in multiple transcript variants encoding distinct isoforms. [provided by RefSeq, Jul 2012] (NCBI Entrez Gene Database, 7846)
Link: http://www.ncbi.nlm.nih.gov/gene/7846
